GO term: kinetochore microtubule
Species: Candida albicans SC5314
Database: Gene Ontology annotations
Description: Any of the spindle microtubules that attach to the kinetochores of chromosomes by their plus ends, and maneuver the chromosomes during mitotic or meiotic chromosome segregation.
Identifier: GO:0005828
Synonyms: pole-to-kinetochore microtubule
Parent terms: is a spindle microtubule
Aspect: cellular component
Evidence codes: IDA direct assay

Genes annotated directly (1):
- TUB1 (alpha-tubulin): located in, IDA PMID:18474626
